GO term: positive regulation of inflammatory response to antigenic stimulus
Species: Macaca mulatta
Database: Gene Ontology annotations
Description: Any process that activates or increases the frequency, rate, or extent of an inflammatory response to an antigenic stimulus.
Identifier: GO:0002863
Synonyms: up regulation of inflammatory response to antigenic stimulus; up-regulation of inflammatory response to antigenic stimulus; upregulation of inflammatory response to antigenic stimulus
Parent terms: is a regulation of inflammatory response to antigenic stimulus; is a positive regulation of inflammatory response; is a positive regulation of immune response
Regulates: positively regulates inflammatory response to antigenic stimulus
Child terms with annotated genes: positive regulation of acute inflammatory response to antigenic stimulus (4)
Aspect: biological process
Evidence codes: IEA electronic annotation

Genes annotated directly (2):
- CD81 (CD81 molecule): involved in, IEA
- KARS1 (lysyl-tRNA synthetase 1): involved in, IEA

Further genes annotated to more specific terms (4):
- CCR7 (C-C motif chemokine receptor 7)
- MAMU-E (major histocompatibility complex, class I, E)
- PARK7 (Parkinsonism associated deglycase)
- ZP3 (zona pellucida glycoprotein 3)
